Organism: Rattus norvegicus
Source: Alliance of Genome Resources disease annotations
Evidence codes: IEA electronic annotation

Associated genes (3):
- Chn1 (chimerin 1): implicated via orthology, IEA based on chn1 (Dre)
- Mafb (MAF bZIP transcription factor B): implicated via orthology, IEA based on Mafb (Mmu)
- Sall4 (spalt-like transcription factor 4): implicated via orthology, IEA based on SALL4 (Hsa)

Further genes annotated to more specific terms (1):
- Foxl2 (forkhead box L2)

Disease: Duane retraction syndrome
A strabismus characterized by a failure of cranial nerve VI (the abducens nerve) to develop normally, resulting in restriction or absence of abduction, adduction, or both, and narrowing of the palpebral fissure and retraction of the globe on attempted adduction.
Identifier: DOID:12557
Synonyms: acrorenoocular syndrome; acrorenoocular syndromes; co-contractive retraction syndrome; co-contractive retraction syndromes; DRS; Duane's syndrome
Parent terms: is a syndrome; is a strabismus; is a Hereditary Eye Diseases
Child terms with annotated genes: Duane retraction syndrome 2 (1); Duane retraction syndrome 3 (1); blepharophimosis, ptosis, and epicanthus inversus syndrome (1)
